# striatum

Organism: Homo sapiens
Source: Harmonizome dataset Phosphosite Textmining Biological Term Annotations
Set type: biological term
Association: protein-biological term associations by occurrence of biological term in abstracts of publications describing phosphosite on protein
Measurement: association by text-mining

Genes (60):
NRGN WWOX BAD TH MTOR GSK3A AKT1 JUN OPRM1 GRIN2A H3C1 GSK3B MEF2D NEFL PSMC5 WASF1 HTT GRIN1 PEA15 PTPN5 ELK1 MAPK3 PPP2R5D MAP2K4 PRKN
GRM1 FYN SNCA PDE10A PTEN GRIN2B CREB1 ARHGAP33 PPP1R1A RGS10 CHRM4 RPS6KB1 SLC6A3 MAPK8 RPS6KA1 STAT3 ATP1A1 MAPT H3-3B FOXO1 MAPK14 ARPP21 STMN1 PPP1R1B CTNNB1
HDAC5 CAMK2A ANKRD6 ARPP19 PDPK1 GRIA1 MAPK1 OPRK1 SYN1 MECP2
